Organism: Schizosaccharomyces pombe
Source: PomBase single-locus phenotype annotations

Genes whose perturbation gives this phenotype (1):
- vps4 (AAA family ATPase Vps4): vps4delta (deletion, microscopy) PMID:28242692

Further genes annotated to more specific terms (8):
ase1, imp1, les1, nem1, nup132, pim1, rtn1, tts1

Phenotype: abnormal nuclear pore localization
A localization phenotype observed in the vegetative growth phase of the life cycle in which nuclear pore localization is abnormal, resulting in an abnormal spatial arrangement of nuclear pores within the nuclear envelope.
Identifier: FYPO:0003973
Synonyms: abnormal NPC localization; abnormal nuclear pore complex localization; abnormal nuclear pore distribution; abnormal nuclear pore localisation; abnormal nuclear pore localization during vegetative growth
Parent terms: is a abnormal cellular process during vegetative growth
Child terms with annotated genes: abnormal nuclear pore localization during mitosis (7); inviable vegetative cell with fragmented nuclear envelope and nuclear pore aggregation in cytoplasm during mitotic telophase (1)
